Gene list: abu-15
Organism: Caenorhabditis elegans
Source: WormEnrichr library PPI Hubs BioGRID 2018
Set type: interaction partners of the named gene

Genes (45):
- abu-1 (Activated in Blocked Unfolded protein response)
- abu-11 (Activated in Blocked Unfolded protein response)
- abu-14 (Activated in Blocked Unfolded protein response)
- abu-15 (Activated in Blocked Unfolded protein response)
- abu-8 (Activated in Blocked Unfolded protein response)
- adh-1 (Alcohol dehydrogenase 1)
- appg-1 (Activated in Blocked Unfolded protein response;Cysteine rich repeat-containing domain protein)
- atn-1 (Alpha-actinin, sarcomeric)
- col-20 (Nematode cuticle collagen N-terminal domain-containing protein)
- col-80 (Putative cuticle collagen 80)
- csn-6 (COP9 signalosome complex subunit 6)
- cyp-14A5 (CYtochrome P450 family)
- cysl-2 (Bifunctional L-3-cyanoalanine synthase/cysteine synthase)
- dbd-8 (DB domain-containing protein)
- F30H5.3 (BPTI/Kunitz inhibitor domain-containing protein)
- F58F12.1 (ATP synthase subunit delta, mitochondrial)
- fat-6 (Delta(9)-fatty-acid desaturase fat-6)
- gip-1 (Gamma tubulin complex component protein N-terminal domain-containing protein;Gamma-tubulin complex component)
- gipc-2 (PDZ domain-containing protein)
- gst-23 (Glutathione S-transferase)
- hpo-34 (Protein kinase domain-containing protein;ZM domain-containing protein)
- ile-1 (L-type lectin-like domain-containing protein)
- lbp-1 (Fatty acid-binding protein homolog 1)
- lys-1 (Lysozyme-like protein 1)
- lys-2 (Lysozyme-like protein 2)
- lys-8 (LYSozyme)
- M195.2 (Activated in Blocked Unfolded protein response;Cysteine rich repeat-containing domain protein)
- msra-1 (peptide-methionine (S)-S-oxide reductase)
- pbs-3 (Proteasome subunit beta type-3)
- pqn-54 (Prion-like-(Q/N-rich)-domain-bearing protein)
- pqn-57 (Prion-like-(Q/N-rich)-domain-bearing protein)
- rpl-10a (Large ribosomal subunit protein uL1)
- rpl-13 (Large ribosomal subunit protein eL13)
- rpl-13A (Large ribosomal subunit protein uL13)
- rpl-9 (Large ribosomal subunit protein uL6)
- rps-15 (Small ribosomal subunit protein uS19)
- rps-19 (Small ribosomal subunit protein eS19)
- rps-3 (Small ribosomal subunit protein uS3)
- smap-1 (Arf-GAP domain-containing protein)
- spsp-1 (uncharacterized protein)
- T20F5.4 (uncharacterized protein)
- W02B12.1 (Lipase_GDSL domain-containing protein)
- W03G1.5 (PB1 domain-containing protein)
- Y39B6A.1 (Histidine-rich glycoprotein-like)
- Y69H2.3 (Follistatin-like domain-containing protein;TIL domain-containing protein)
